ABarpaaaaa
Caenorhabditis elegans, WormBase anatomy annotations

embryonic cell

Identifier: WBbt:0005957
Parent terms: is a embryonic cell

Genes expressed here (5):
- elt-6 (Transcription factor elt-6): WBPaper00004833
- zip-8 (bZIP transcription factor 8): WBPaper00040986
- hcp-3 (Histone H3-like centromeric protein hcp-3): uncertain, WBPaper00005281
- fkh-4 (Forkhead box protein fkh-4): WBPaper00040986
- egl-18 (Putative transcription factor egl-18): WBPaper00004833
